Disease: immunodeficiency 43
Species: Mus musculus
Database: Alliance of Genome Resources disease annotations
Description: A primary immunodeficiency disease characterized by recurrent infections, reduced serum concentrations of immunoglobulin G and albumin due to rapid degradation of these proteins, abnormal renal or liver function, and excessive gastrointestinal protein that has material basis in homozygous or compound heterozygous mutation in B2M on chromosome 15q21.1.
Identifier: DOID:0111981
Synonyms: B2M deficiency; BETA-2-MICROGLOBULIN DEFICIENCY; hypercatabolic hypoproteinemia; IMD43
Parent terms: is a autosomal recessive disease; is a primary immunodeficiency disease; is a inherited metabolic disorder
Evidence codes: IEA electronic annotation

Associated genes (1):
- B2m (beta-2 microglobulin): implicated via orthology, IEA based on B2M (Hsa)
